Organism: Caenorhabditis elegans
Source: Alliance of Genome Resources disease annotations
Evidence codes: IEA electronic annotation

Associated genes (1):
- nuaf-3 (NADH dehydrogenase): implicated via orthology, IEA based on NDUFAF3 (Hsa), NdufAF3 (Dme)

Disease: nuclear type mitochondrial complex I deficiency 18
A nuclear type mitochondrial complex I deficiency that has material basis in homozygous or compound heterozygous mutation in the NDUFAF3 gene on chromosome 2p21.31.
Identifier: DOID:0112070
Synonyms: MC1DN18
Parent terms: is a autosomal recessive disease; is a nuclear type mitochondrial complex I deficiency
